Transcription factor: ZBTB16 (zinc finger and BTB domain containing 16)
Species: Homo sapiens
Database: ChEA3 tissue library, cervix
Content: genes co-expressed with the factor in samples of this tissue

Co-expressed genes (300):
SRP54-AS1, NKD1, DIP2C-AS1, CTXND1, AMZ1, GSTM5, SLC18A2, SLIT3, FAM25A, FAM25BP, RPL23AP32, LGALS9, IGKV2D-28, SASH3, ANKRD20A5P, RPS4Y1, SUGT1P3, TMEM132C, UBE2Q2P1, RP11-353N4.5, CELF6, TRGV3, ENPP7P4, IGKV2-30, MYH11,
CARINH, IGKC, RP11-1277A3.2, CSPG4P11, SMIM35, NDRG2, KCNJ13, DNM1P51, RPL23AP34, RP13-726E6.2, CCM2L, RPL23AP1, PCBP3, ITGA9, RP11-119D9.4, RTL1, TPST2, SPINK7, NRXN2, ENO4, PTPRQ, TRPV2, AC108938.5, RP11-1305N21.3, PLA2G4E,
RP11-23J18.1, CCL27, CYP4A11, ADGRF5, NPPA, KCNC2, GASK1A, RP5-1173I20.1, BEAN1, AC007327.6, XKR5, AC092835.2, RP11-50E11.2, CAPN3, RP11-848G14.2, GPAA1P2, IGF2, PDZK1P1, ALDH3B2, RP11-157L3.6, IGKJ3, LILRP2, ADAMTS19, STARD5, KRT1,
OR51C1, BP-2171C21.2, WASHC2FP, TREH, CCL14, ADRB3, RP11-701H24.9, SLC5A1, SEC16B, PFN1P10, CDR1, PGR, RP11-89K11.1, AL365273.1, MRPS6P2, TFF3, AF011889.5, RP11-166N6.3, RP11-84A14.6, RP11-236F9.2, CRNN, HLA-J, ACKR5, DSG1, IGKV1-6,
HLA-L, TRAV8-3, RP11-686G8.1, DES, RP11-495P10.10, RP11-77K12.5, SHISA6, CCDC196, HMGN2P35, CLSTN2, OR5AH1P, FAM3D, STRIP1, SSPOP, ACTG2, RP11-143N13.4, INSL6, AC130709.1, IGKJ1, ADHFE1, NRXN1, FXYD2, RP11-132M7.2, VSTM2A, SPDYE18,
WEE2, SIGLEC6, C1QTNF9, RP11-574E24.3, IGKJ4, BLID, LASP1NB, PKHD1L1, RP11-98L12.2, IGKJ2, ELN, RP11-885B4.2, PRR13P1, RP11-206L10.8, PRSS51, AC007237.2, AC005779.2, RP11-100G15.12, AC012501.3, NUS1P2, TRBV11-3, RPL13P6, ANTXRLP1, TAS2R12P, LMCD1,
RP11-294C11.9, MYCN, ZNF727, RP11-755J8.1, RP11-848P1.9, AC007875.2, RSU1P3, AC131097.4, OR2A1, IGKV1-9, TRGV1, CYP4F24P, MUC22, RP11-1036E20.7, PNOC, LDC1P, CADM3, AKAP17BP, ADAD2, RNF186, RP11-478C6.2, CALML3, GPR79P, PRSS2, RP11-15B24.3,
ACSM5P1, H3P4, RAB44, CTD-2285G11.1, OR52V1P, GRIFIN, REG3A, OR5BT1P, IGKV1D-8, TRBV27, CTD-2547E10.6, LAMP5, PGAM2, SIGLEC17P, PFN1P4, ADH1B, RP11-433C9.3, NKAPP1, FXYD6-FXYD2, RP11-741G21.1, H3-7, UGT2A3, AC023908.1, CLDN34, RFLNA,
PAH, AC016582.2, MRPL42P4, UBE2Q2P11, MGAM2, HCG22, DEFB109B, RP11-403I13.4, OR7E101P, RNY4P13, HMGN2P38, RP11-403I13.9, PTP4A1P6, MISFA, RP11-322N21.2, NTF3, UBE2Q2P6, AC004381.8, DEFB109A, LINC02572, PPP1R2P2, PARP4P3, RP4-809F18.1, RP11-182J1.14, RP11-481L19.3,
TUBA3D, RP11-65B7.2, AC006116.20, RP11-508N22.9, AC096579.13, TMEM238L, CCDC179, FAM238A, CCDC180, FMO2, RIMBP2, RP11-113C12.4, DLGAP2, RP11-613H2.1, AC055876.1, SNX18P26, SYT14P1, RP11-402G3.5, TRGV2, RP11-382B18.5, RP4-631H13.6, RP5-937E21.8, CEACAM20, RP11-144C15.1, RP11-369J21.13,
MS4A15, ZNF705A, RFX4, GPAA1P1, RP11-231C14.6, BMS1P21, GUCY2C, FAM25G, RBBP4P2, CH17-212P11.5, INHCAP, IDSP1, RPS3AP34, RP11-303G3.6, CSPG4P5, FXYD6, NUP210P3, ACR, SAA2-SAA4, KRTDAP, RP11-179A10.3, RP11-73B2.6, ACSM5, RP11-23J9.7, DEFB109D,
ACSM1, RP11-141C7.2, PPP1R2P1, ANKRD62P1, RP11-481L19.2, MRPL35P3, RP1-131F15.2, PRAC2, OR5BK1P, CLCP1, HMGN2P15, CTC-250P20.2, RP11-119J18.1, RP11-294C11.3, SMIM10L2A, TCL1B, RP11-522B15.6, TRBV11-1, MYBPC1, YWHAEP7, EEF1DP7, CDX1, TDH, CLCA1, ADH1C
